# protein refolding

Organism: Macaca mulatta
Source: Gene Ontology annotations
Aspect: biological process
Evidence codes: IBA biological aspect of ancestor; IEA electronic annotation

The process carried out by a cell that restores the biological activity of an unfolded or misfolded protein, using helper proteins such as chaperones.

Genes annotated directly: involved in, IBA (10):
- CRYAA (crystallin alpha A)
- CRYAB (crystallin alpha B)
- HSPA13 (heat shock protein family A (Hsp70) member 13)
- HSPA14 (heat shock protein family A (Hsp70) member 14)
- HSPA5 (heat shock protein family A (Hsp70) member 5)
- HSPA9 (heat shock protein family A (Hsp70) member 9)
- HSPB1 (heat shock protein family B (small) member 1)
- HSPB2 (heat shock protein family B (small) member 2)
- HSPB6 (heat shock protein family B (small) member 6)
- LOC709412 (heat shock cognate 71 kDa protein-like)

Genes annotated directly: involved in, IBA; IEA (6):
- DNAJA2 (DnaJ heat shock protein family (Hsp40) member A2)
- DNAJA4 (DnaJ heat shock protein family (Hsp40) member A4)
- DNAJB2 (DnaJ heat shock protein family (Hsp40) member B2)
- HSPA1L (heat shock protein family A (Hsp70) member 1 like)
- HSPA8 (heat shock protein family A (Hsp70) member 8)
- LOC720054 (heat shock 70 kDa protein 1A)

Genes annotated directly: involved in, IEA (5):
- HSPA2 (heat shock protein family A (Hsp70) member 2)
- HSPD1 (heat shock protein family D (Hsp60) member 1)
- LOC693438 (heat shock 60kDa protein 1 (chaperonin)-like)
- SDF2 (stromal cell derived factor 2)
- SDF2L1 (stromal cell derived factor 2 like 1)

Identifier: GO:0042026
Parent terms: is a protein folding
